Organism: Rattus norvegicus
Source: Rat Genome Database disease ontology annotations
Evidence codes: ISO sequence orthology

Genes annotated directly (1):
- Myh11 (myosin heavy chain 11): ISO from OMIM; ISO from ClinVar PMID:16199547

Disease: Megacystis-Microcolon-Intestinal Hypoperistalsis Syndrome 2
Characterized by prenatal bladder enlargement, neonatal functional gastrointestinal obstruction, and chronic dependence on total parenteral nutrition and urinary catheterization. Caused by homozygous or compound heterozygous mutation in the MYH11 gene on chromosome 16p13. (OMIM)
Identifier: DOID:9001104
Synonyms: MMIHS2
Parent terms: is a megacystis-microcolon-intestinal hypoperistalsis syndrome
